# excretion

Organism: Homo sapiens
Source: Harmonizome dataset GO Biological Process Annotations 2015
Set type: biological process

The elimination by an organism of the waste products that arise as a result of metabolic activity. These products include water, carbon dioxide (CO2), and nitrogenous compounds. (Gene Ontology, GO_0007588)

Genes (44):
- ABCG5 (ATP binding cassette subfamily G member 5)
- ABCG8 (ATP binding cassette subfamily G member 8)
- ADORA2B (adenosine A2b receptor)
- ADRA1A (adrenoceptor alpha 1A)
- AGT (angiotensinogen)
- AMN (amnion associated transmembrane protein)
- AQP2 (aquaporin 2)
- AQP3 (aquaporin 3 (Gill blood group))
- AQP5 (aquaporin 5)
- AQP6 (aquaporin 6)
- AQP7 (aquaporin 7)
- AQP9 (aquaporin 9)
- ATP6V0A4 (ATPase H+ transporting V0 subunit a4)
- ATP6V1B1 (ATPase H+ transporting V1 subunit B1)
- AVPR2 (arginine vasopressin receptor 2)
- CLCN5 (Cl-/H+ antiporter 5)
- CLCNKA (chloride voltage-gated channel Ka)
- CLCNKB (chloride voltage-gated channel Kb)
- CLDN16 (claudin 16)
- DAB2 (DAB adaptor protein 2)
- GRHPR (glyoxylate and hydroxypyruvate reductase)
- GUCA2B (guanylate cyclase activator 2B)
- HMOX1 (heme oxygenase 1)
- KCNJ1 (potassium inwardly rectifying channel subfamily J member 1)
- KCNK5 (potassium two pore domain channel subfamily K member 5)
- KCNMA1 (potassium calcium-activated channel subfamily M alpha 1)
- KIRREL1 (kirre like nephrin family adhesion molecule 1)
- MDK (midkine)
- NEDD4L (NEDD4 like E3 ubiquitin protein ligase)
- NFAT5 (nuclear factor of activated T cells 5)
- NPHP1 (nephrocystin 1)
- NPHS1 (NPHS1 adhesion molecule, nephrin)
- NPHS2 (NPHS2 stomatin family member, podocin)
- SCNN1A (sodium channel epithelial 1 subunit alpha)
- SCNN1B (sodium channel epithelial 1 subunit beta)
- SCNN1G (sodium channel epithelial 1 subunit gamma)
- SCTR (secretin receptor)
- SLC12A1 (solute carrier family 12 member 1)
- SLC26A3 (solute carrier family 26 member 3)
- SLC67A1 (solute carrier family 67 member 1)
- TACR2 (tachykinin receptor 2)
- UGT1A7 (UDP glucuronosyltransferase family 1 member A7)
- UMOD (uromodulin)
- UNC13B (unc-13 homolog B)

Link: http://amigo.geneontology.org/amigo/term/GO:0007588
